# regulation of mast cell apoptotic process (GO:0033025)

Organism: Homo sapiens
Source: miEAA, GO Annotations indirect mature

microRNAs (65):
- hsa-miR-122-5p
- hsa-miR-129-5p
- hsa-miR-1297
- hsa-miR-130a-5p
- hsa-miR-1323
- hsa-miR-145-5p
- hsa-miR-149-5p
- hsa-miR-152-3p
- hsa-miR-181a-5p
- hsa-miR-181b-5p
- hsa-miR-181c-5p
- hsa-miR-181d-5p
- hsa-miR-218-5p
- hsa-miR-23a-3p
- hsa-miR-23b-3p
- hsa-miR-23c
- hsa-miR-24-3p
- hsa-miR-26a-5p
- hsa-miR-26b-5p
- hsa-miR-302a-3p
- hsa-miR-302b-3p
- hsa-miR-302c-3p
- hsa-miR-302d-3p
- hsa-miR-302e
- hsa-miR-3064-5p
- hsa-miR-338-3p
- hsa-miR-3652
- hsa-miR-3691-3p
- hsa-miR-372-3p
- hsa-miR-373-3p
- hsa-miR-4262
- hsa-miR-4284
- hsa-miR-4430
- hsa-miR-4465
- hsa-miR-4505
- hsa-miR-512-3p
- hsa-miR-515-5p
- hsa-miR-5195-3p
- hsa-miR-519d-5p
- hsa-miR-519e-5p
- hsa-miR-520a-3p
- hsa-miR-520b-3p
- hsa-miR-520c-3p
- hsa-miR-520d-3p
- hsa-miR-520e-3p
- hsa-miR-548ae-3p
- hsa-miR-548ah-3p
- hsa-miR-548aj-3p
- hsa-miR-548am-3p
- hsa-miR-548aq-3p
- hsa-miR-548j-3p
- hsa-miR-548o-3p
- hsa-miR-548x-3p
- hsa-miR-5580-5p
- hsa-miR-5695
- hsa-miR-5697
- hsa-miR-5787
- hsa-miR-649
- hsa-miR-6504-5p
- hsa-miR-6722-5p
- hsa-miR-6731-3p
- hsa-miR-6819-3p
- hsa-miR-6842-3p
- hsa-miR-6877-3p
- hsa-miR-6882-5p
